Organism: Mus musculus
Source: Enrichr library TargetScan microRNA 2017
Set type: predicted targets of a microRNA
Resource: http://www.targetscan.org/

Genes (1496):
Abcc4, Abcd2, Abcg2, Abhd14b, Abi2, Abitram, Ablim1, Ablim3, Acat1, Acbd5, Acsl6, Actbl2, Actr10, Acvr1c, Acvr2a, Acvr2b, Acvrl1, Adam7, Adamts3, Adamts5, Adamts6, Adcy1, Adcy2, Adgra1, Adgra3,
Adgre5, Adgrf3, Adgrg2, Adk, Adnp, Adra2b, Adtrp, Aff2, Aff4, Agbl4, Agfg1, Ago1, Ago2, Ago4, Agpat3, Agpat5, Agps, Agtr1a, Ak2, Akap6, Akirin1, Akt3, Alx1, Alx4, Ammecr1,
Anapc2, ANGPTL5, Ank2, Ank3, Ankfy1, Ankrd22, Ankrd34c, Ankrd49, Anks1, Anln, Ano3, Anp32e, Ap1ar, Ap3m1, Ap4e1, Apmap, Appl1, Aqp4, Arfip2, Arhgap24, Arhgap26, Arhgap31, Arhgap32, Arhgap5, Arhgef12,
Arhgef26, Arhgef7, Arid4a, Arl2bp, Arl5b, Armc8, Armcx1, Armcx5, ARMCX5-GPRASP2, Arsj, Asap1, Asf1a, Aspn, Atat1, Atosa, Atp11b, Atp2b2, Atp7a, Atp8a1, Atpaf1, Atrn, Atxn10, Atxn3, Atxn7l3b, Axl,
B3galnt1, B3gnt5, Bace1, Bahd1, Bbip1, Bbox1, Bbs7, Bcdin3d, Bcl11a, Bcl11b, Bcl2, Bcl2l11, Bcl7a, Bfar, Bhlhe40, Bhlhe41, Bloc1s5, Bmpr1b, Bmpr2, Bnc2, Bola1, Boll, Borcs6, Bpnt2, Bptf,
Brd1, Brd2, Brd9, Brwd1, Brwd3, Bsdc1, Btbd19, Btbd3, Btg1, Btg2, C10ORF88, C11ORF87, C11ORF95, C12ORF29, C15ORF32, C16ORF52, C17ORF102, C18ORF54, C1ORF123, C1ql3, C1QTNF8, C20ORF196, C21ORF91, C22ORF31, C2cd2,
C2cd4a, C2ORF68, C3ORF58, C5ORF51, C5ORF63, C7, C7ORF31, C8ORF46, C8ORF58, C8ORF86, Caap1, Cables2, Cacna1e, Cacnb3, Cacybp, Cadm1, Cadm2, Calcrl, Camk2d, Camkk2, Canx, Capn5, Capn7, Caprin1, Card6,
Cask, Caskin1, Casr, Castor2, Catspere1, Cav1, Cav2, Cavin2, Cbr4, Cbx4, Ccdc117, Ccdc120, Ccdc141, Ccdc149, Ccdc190, Ccdc198, Ccdc3, Ccdc33, Ccdc34, Ccdc47, Ccdc71l, Ccdc88a, Ccdc93, Ccer1, Ccl1,
Ccl20, Ccl22, Ccl3, CCL3L1, CCL3L3, Ccn1, Ccn4, Ccne2, Ccp110, Cd200r1l, Cd226, Cd244a, Cd2ap, Cd302, Cd34, Cd44, Cd47, Cd99l2, Cdc25a, Cdc42se1, Cdc50a, Cdh20, Cdh6, Cdh9, Cdip1,
Cdk19, Cdk6, Cdpf1, Cdyl, Celsr1, Cenpu, Cep120, Cep44, Cep68, Cerk, Cers2, Cers6, Cfap44, Cfl2, Cgref1, Chd7, Chic1, Chmp7, Chst3, Chst9, Ciao1, Cisd1, Cisd2, Clcn4, Clcn5,
Clec16a, Clec1a, Clec3a, Clec4d, Clic4, Clic5, Clip1, CLLU1, Clmn, Clybl, Cmtm4, Cnga3, Cnksr2, Cnnm1, Cnnm4, Cnot6, Cnot6l, Cnot7, Cnr1, Cntfr, Cntn2, Cntn3, Cntn4, Coasy, Coch,
Col12a1, Commd9, Cotl1, Cox11, Cox15, Cpeb3, Cpped1, Crct1, Creb1, Crebl2, Crebrf, Crem, Crim1, Crls1, Cryab, Crybg2, Csn1s1, Csnk1g1, Csrnp3, Csrp3, Ctbs, Ctdsp2, Ctnnd1, Ctns, Cttnbp2nl,
Cul3, Cul5, Cux1, Cwh43, Cxcl10, Cxcl11, Cxcl12, Cxcl9, Cxcr6, CXORF40A, Cyld, D130043K22Rik, D630045J12Rik, Daam2, Dag1, DAZ1, DAZ2, DAZ3, DAZ4, Dazl, Dbr1, Dclk1, Dclre1b, Dcph1, Dcun1d3,
Dcun1d5, Dcx, Ddx17, Cr2, Depdc1a, Dio3, Dkk2, Dlg1, Dlg2, Dlgap1, Dlgap2, Dlx2, Dlx6, Dmbt1, Dmrta1, Dmrtc1a, Dmrtc1b, Dmrtc2, Dnaaf19, Dnai4, Dnaja1, Dnaja2, Dnaja4, Dnajb14, Dnajb2,
Dnajb4, Dnajc16, Dnajc19, Dnajc5, Dnal1, Dnm1l, Dnmbp, Dph6, Dpy19l1, Dpy19l4, Dpyd, Dpysl4, Dsc2, Dsg1a, Dstyk, Dtd2, Dthd1, Dtl, Dtna, Dusp16, Dusp8, Dvl2, Dzip1, E2f3, Ebf1,
Edar, Edem3, Edrf1, Eea1, Egf, Egr3, Ehd1, Eif1ax, Eif2a, Eif2ak4, Eif2s1, Eif4ebp2, Eif5a2, Elf2, Elfn2, Elovl7, Eml6, Enah, Entpd5, Entpd6, Entrep2, Hlf, Epb41l4b, Epha3, Epha4,
Ephx1, Epm2aip1, Epyc, Erbb4, Erc2, Ercc4, Ergic1, Ermard, Ero1a, Esyt2, Etnk1, Etv1, Exoc5, Exph5, F5, Fa2h, Fabp2, Fam107b, Fam120c, Fam163a, Fam185a, Fam20b, Fam98a, Far2, Fasl,
Fbln1, Fbrs, Fbxl17, Fbxo11, Fbxo28, Fbxo3, Fbxo41, Fcho2, Fcrl5, Fgd4, Fgf12, Fgf18, Fgf2, Fgfbp3, Fgl2, Fhip2a, Fktn, Flt1, Fmn1, Fmnl2, Fmo2, Fmr1, Fn3krp, Fnbp1l, Fnip1,
Foxl1, Foxn2, Foxo3, Foxp1, Foxp2, Foxr2, Frat1, Frs2, Fstl4, Fstl5, Fubp1, Fut4, Fut9, Fxr1, Fzd10, Fzd3, Fzd7, Gab2, Gabarapl1, Gabra4, Gabre, Gabrp, Gad1, Galc, Galnt12,
Galnt13, Galnt6, Ganc, Gas2, Gast, Gata2, Gatad2b, Gcnt4, Gcsam, Gdap1, Gem, Gen1, Gfra1, Gid4, Gins1, Gins3, Gja1, Gjb3, Gjb4, Gk5, Glcci1, Gli3, Glipr1, Glis2, Glra3,
Glt1d1, Glt8d1, Glul, Glyat, Glyr1, Cycs, Gnb1l, Gnb4, Gng12, Gng2, Gnl3l, Gnpda1, Gnrhr, Golm2, Gopc, Gorab, Gpatch8, Gpbp1, Gper1, Gpm6a, Gpnmb, Gpr153, Gpr155, Gpr173, Gpr26,
Gpr34, Gpr83, Gpr88, Gprasp2, Gramd1c, Gramd2b, Grb10, Grem2, Grin2a, Grm6, Grm7, Grpel1, Grsf1, Gsdme, Gse1, Gstm1, Gtf2e1, Gtpbp10, Guf1, Gyg1, H2aj, H2az1, Hapln1, Haus2, Hax1,
Hbp1, Hcfc2, Hdac9, Hddc2, Heatr1, Helz, Hepacam2, Herc1, Hes7, Hipk1, Hipk2, Hlcs, Hmgn2, Hnrnpa3, Hnrnph3, Hnrnpk, Hnrnpu, Cpd, Hook3, Hormad2, Hpgd, Hpgds, Hrnr, Hs3st1, Hs3st3a1,
Hs3st5, Hsd17b12, Hspa14, Hspa1l, Hyal3, Hycc2, Hyls1, Id4, Iffo2, Ifi209, Ifit2, IFNA17, Ifrd1, Igf1, Igf2bp1, Igf2bp3, Igfals, Il12a, Il17d, Il1f10, Il1rap, Il20, Il33, Il5ra, Il6ra,
Il6st, Il9, Ing1, Ing3, Inhbc, Inhbe, Inip, Inka2, Inpp4b, Inpp5f, Insm2, Insyn2b, Ints2, Ip6k2, Ipo11, Ipo9, Iqgap1, Irf2bpl, Irs1, Ist1, Isx, Itga4, Itgav, Itgb8, Itprid2,
Jag1, Jmy, Jph1, Kansl1l, Kat2b, Katnal1, Kbtbd4, Kbtbd6, Kcna1, Kcna3, Kcne4, Kcnh2, Kcnj16, Kcnk2, Kcnn3, Kcnq4, Kcnq5, Kcnt2, Kcnv1, Kctd7, Kdm5a, Kdm7a, KIAA0100, KIAA0368, KIAA0825,
KIAA1522, KIAA2026, Kidins220, Kif3a, Klb, Klf12, Klf3, Klf6, Klhl15, Klhl24, Klhl28, Klhl3, Klhl4, Klhl42, Klhl5, Klrg1, Kmt5a, Kpna4, Kremen1, Krit1, Krt80, KRTAP9-8, Kti12, L2hgdh, Lamp2,
Larp1b, Larp4, Lbr, Lcor, Lcorl, Ldlrad4, Leap2, Lemd3, Lgr4, Lhfpl1, Lhfpl3, Lilra6, Lims1, Lin28b, Lnx1, Lonp2, Lpcat1, Lpcat2, Lpin1, Lpp, Lratd1, Lrp6, Lrrc14, Lrrc3, Lrrc55,
Lrrc57, Lrrc58, Lsamp, Lsm5, Ltbp2, LY75-CD302, Lypd6, Lyrm2, Lyst, Lztfl1, Madd, Maf, Mageb4, Magee2, Magi3, Magt1, Man2a2, Maneal, Maoa, Map1lc3a, Map2k3, Map3k1, Map4k3, Map7d3, Mapk1,
Mapk10, Mapre1, Matn2, Matr3, Mb21d2, Mbd1, Mblac2, Mbnl1, Mbnl3, Mbtps2, Mcc, Mcfd2, Mcl1, Mcoln3, Mcph1, Mctp1, Mdga2, Mdm4, Med14, Med21, Med28, Mef2c, Megf9, Meioc, Mfap3l,
Mfap5, Mfsd6, Mfsd8, Mia3, Mical3, Mier3, Mindy2, Mkln1, Mknk1, Mkrn1, Mlh3, Mllt6, Mmaa, Mmgt1, Mmp21, Mob1b, Mon2, Mpc2, Mprip, Mreg, Mrpl49, Mrpl9, Mrtfa, Ms4a1, MSANTD3-TMEFF1,
Msl1, Msx1, Mtap, Mtch2, Mtfr1, Mthfd2, Mtmr12, Mtrf1, Mtus1, Mtx3, Mxd4, Mybl1, Mycl, Myf5, Mynn, Myoc, Myoz2, Myt1l, Mzt1, N4bp3, Naa30, Naa50, Naga, Naif1, Nbea,
Ncapd3, Ncoa4, Ndfip1, Ndfip2, Ndnf, Ndor1, Ndst3, Ndufb5, Nebl, Necab1, Nedd4, Negr1, Nek3, Nek9, Nell2, Neurog2, Nexmif, Nfat5, Nfatc1, Nfatc3, Nfatc4, Nfia, Nfib, Nhlh2, Niban1,
Nifk, Nkain1, Nkain2, Nkiras1, Nlrc3, Nol10, Notch2, Npas3, Nr3c1, Nr4a1, Nrip1, Nrk, Nrsn1, Nsd2, Nt5c2, Nt5dc3, Nt5e, Ntf3, Nucks1, Nudcd3, Nudt19, Nudt21, Nus1, Nyap2, Odf2l,
Ogg1, Olfml2a, Olr1, Omd, Oosp2, Opa1, Or13a1, Orai1, Osgin2, Osmr, Osr1, Otud3, Otud4, Otud6b, Otulinl, Ovol1, Oxct1, P2rx2, Pabpc4l, Pacsin2, Padi2, Paip2b, Pan3, Pag1, Papss2,
Pax3, Pbrm1, Pbx1, Pcbd1, Pcbp1, Pcbp2, Pcdh11x, PCDH11Y, Pcdh12, Pcdhb6, Pcgf5, Pcmtd1, Pcmtd2, Pcna, Pcsk1, Pcsk6, Pdcd4, Pde6a, Pde6g, Pde7b, Pdhx, Pdzd2, Pdzd8, Pear1, Peli1,
Per2, Pex10, Pex13, Pex2, Pfkm, Pgm2l1, Pgm3, Pgr, Pgrmc2, Phactr2, Phc3, Pheta2, Phf14, Phf20l1, Phf6, Phip, Phlpp2, Phtf2, PIH1D3, Pik3r1, Pikfyve, Pin4, Pip4k2a, Pitpna, Pitx2,
Pja2, Pkd1l1, Pkhd1, Pkia, Pla2g4e, Plaat5, Plac8, Plag1, Plcb1, Plekha1, Plekha2, Plekhh1, Plin1, Plp1, Plp2, Plrg1, Plxna2, Pm20d2, Pnpo, Pnpt1, Pnrc2, Poldip3, Rpa2, Polr1f, Pom121,
POM121C, Postn, Pou2f1, Ppara, Ppargc1a, Ppargc1b, Pphln1, Ppm1a, Ppm1k, Ppp1cc, Ppp1r10, Ppp1r12b, Ppp1r3a, Ppp1r3b, Ppp1r9a, Ppp3ca, Ppp3r2, Prkaa2, Prkar1a, Prkca, Prkci, Pkd1, Prkg2, Prlr, Prnd,
Prpf40a, Prpf4b, Prph2, Prrc2b, Prrg1, Prtg, Psd2, Psd3, Psenen, Pspc1, Psrc1, Ptbp3, Ptcd3, Ptgdr, Ptger3, Ptgfrn, Ptgr3, Ptgs1, Ptp4a1, Ptpn14, Ptpn21, Ptprb, Ptprd, Ptprt, Ptrh2,
Pura, Purb, Pwwp3b, Tns1, Qki, Qser1, Rab11a, Rab11fip2, Rab22a, Rab27b, Rab33b, Rab34, Rab6a, Rabl3, Rad18, Rad51ap1, Ralgapb, Ralgps1, Ralgps2, Ranbp17, Ranbp2, Rap1gds1, Rapgef6, Rasa1, Rasgrp1,
Rassf3, Rbm12b1, Rbm25, Rbm27, Rbm41, Rbm44, Rbms3, Rbpj, Rbsn, Rcsd1, Rdx, Reck, Reep3, Relch, Rell1, Reps2, Rexo4, Rfc3, Rffl, Rflnb, Rfwd3, Rgcc, Rgs4, Rgs5, Rgs6,
Rhbdd1, Rhbdl3, Rhob, Rimbp2, Rit1, Rlim, Rmnd5a, Rmp64, Rnasel, Rnf103, Rnf111, Rnf112, Rnf144a, Rnf145, Rnf167, Rnf170, Rnf182, Rnf185, Rnf2, Rnf24, Rpf1, Rps14, Rps6ka3, Rps6ka6, Rsad2,
Rsbn1, Rspo2, Rspo3, Rsu1, Rtf1, Rtkn2, Rtn4ip1, Rtp1, Rufy2, Runx1, Runx1t1, Runx3, Samd5, Samd8, Samtor, Sapcd1, Satb1, Saxo2, Sbno1, Sc5d, Scamp5, Scarb2, Scml2, Scn4a, Scn8a,
Scnn1g, Scrn1, Sdr42e1, Sec63, Seh1l, Sel1l, Sele, Selenoh, Sema3a, Sema4a, Sema5a, Sepsecs, SERPINB4, Setd1b, Sez6l, Sgcb, Sgms2, Sgo1, Sgpp1, Sgtb, Sh3kbp1, Shprh, Shtn1, Siah3, Sim1,
Six5, Ska1, Ski, Slamf8, Slbp, Slc12a1, Slc12a6, Slc13a5, Slc14a2, Slc15a2, Slc16a10, Slc16a7, Slc17a2, Slc1a3, Slc25a23, Slc25a30, Slc25a36, Slc25a53, Slc26a2, Slc26a7, Slc26a9, Slc2a2, Slc30a10, Slc30a8, Slc35a1,
Slc35a5, Slc38a1, Slc39a14, Slc39a8, Slc39a9, Slc4a10, Slc5a6, Slc5a7, Slc6a1, Slc7a13, Slc7a2, Slc7a6, Slc9a6, Slc9a8, SLC9C2, SLCO1A2, Slco4c1, Slitrk4, Slmap, Smad2, Smad7, Smap2, Smarcd1, Smc3, Smc6,
Smcp, Smim15, Smim19, Smim5, Sned1, Snn, Snrk, Snrpa1, Snrpd3, Sntb1, Sntb2, Snx11, Snx16, Snx18, Snx19, Snx27, Snx29, Socs4, Socs5, Sod1, Sorl1, Sos2, Sox12, Sox2, Sox21,
Sox5, Sox6, Sox7, Spag16, Spag9, Sparc, Spart, Spata9, Spcs1, Spef2, Spin1, Spin4, Spock2, Spock3, Spry1, Spry2, Spryd7, Srd5a1, Srd5a2, Srl, Srpk2, Srrm4, Srsf10, Srsf3, Ssh2,
Ssr1, Sstr5, Ssx2ip, St18, St6galnac3, St8sia1, St8sia2, St8sia3, Stag2, STAG3L4, Stam, Stam2, Stat3, Stat5a, Stat5b, Stau2, Stc1, Steap2, Steap4, Stk38l, Stk40, Stra6, Strn, Stx1b, Stx2,
Stxbp1, Stxbp4, Sun2, Suz12, Svep1, Syk, Syn2, Syndig1l, Synj1, Synj2, Synm, Synpo2, Syt14, Syt4, Syt9, Sytl5, Szt2, Tab3, Tacr1, Taf5, Taf7, Tagap, Tanc1, Taok1, Tatdn2,
Tbc1d15, Tbc1d24, Tbc1d25, Tbcel, Tbx2, Tcea1, Tcf21, Tcf7, Tead1, Tef, Tenm1, Tenm4, Tent4b, Tent5a, Tent5c, Terf2, Tesk2, Tet3, Tex28, Tfdp2, Tfec, Tgfbi, Tgfbr1, Tgfbr2, Tgif2,
Thap2, Thbd, Thrb, Thsd4, Thsd7a, Thumpd3, Tiam1, Timp2, Timp3, Tipin, Tjp2, Tktl2, Tlcd4, Tln2, Tlr4, Tm2d2, Tm9sf3, Tmcc3, Tmeff1, Tmem106a, Tmem17, Tmem18, Tmem182, Tmem231, Tmem42,
Tmem47, Tmem64, Tmem68, Tmem81, Tmod2, Tmod3, Tmpo, Tmprss5, Tmtc1, Tmtc3, Tmx3, Tnfaip3, Tnks, Tnpo1, Tnrc6a, Tnrc6b, Tom1l2, Tomm40l, Tomm70a, Tor1aip2, TP63, Tpcn1, TPD52L3, Tpk1, Tpm3,
Tprg1l, Traf6, Tram1, Trappc11, Trappc8, Trdmt1, Trdn, Trerf1, Trim2, Trim33, Trim60, Trim9, Trmt10a, Trmt9b, Trpc3, Trpm7, Trpm8, Tsc22d1, Tsfm, Tsga10, Tshz1, Tssk2, Ttc9, Txndc16, Tyro3,
U2surp, Ube2d1, Ube2d2a, Ube2d3, Ube2k, Ube2q2, Ube2v2, Ube4a, Ubl4a, Ubn1, Ubqlnl, Ubr1, Ubr3, Ubr5, Ubxn7, Uggt2, Ugt3a1, Unc45b, Unc80, Unkl, Upb1, Upf1, Upk1b, Upp2, Uqcc5,
Uso1, Usp19, Usp30, Usp37, Usp46, Usp47, Usp48, Ust, Utp25, Vamp4, Vbp1, Vcl, Vdr, Veph1, Vhl, Vps13b, Vps36, Vsig1, Vsir, Vsx2, Wdr33, Wdr44, Wdr5, Wdr72, Wdr76,
Wfdc1, Wif1, Wnk3, Wnt3a, Wwp1, Wwtr1, Xiap, Xk, Xkr6, Xpo4, Xylt1, Yaf2, Yap1, Yipf6, Yod1, Ypel1, Zbbx, Zbtb33, Zbtb35, Zbtb41, Zbtb46, Zbtb47, Zbtb5, Zc3h6, Zcchc24,
Zcchc3, Zcchc8, Zdbf2, Zdhhc17, Zdhhc21, Zdhhc23, Zeb1, Zfand2b, Zfp1, Zfp112, Zfp148, Zfp217, Zfp24, Zfp276, Zfp280d, Zfp367, Zfp36l2, Zfp382, Zfp445, Zfp46, Zfp488, Zfp618, Zfp629, Zfp652, Zfp654,
Zfp704, Zfp710, Zfyve1, Zhx3, Zik1, Zkscan1, Zkscan3, Zkscan5, Zmym2, Zmym4, ZNF135, ZNF233, ZNF274, ZNF585A, ZNF780B, Znhit6, Zranb2, Zscan26, Zswim6, Zxdc, Zyg11b

Gene list: mmu-miR-21
